Organism: Mus musculus
Source: Mouse Genome Informatics, Mammalian Phenotype annotations of single-gene genotypes

Genes whose perturbation gives this phenotype (68):
- Mapt (microtubule-associated protein tau): Mapt<tm3(Hdac2)Jae>/Mapt<tm3(Hdac2)Jae> PMID:19424149
- Mbd1 (methyl-CpG binding domain protein 1): Mbd1<tm1Fhg>/Mbd1<tm1Fhg> PMID:12748381
- Mdk (midkine): Mdk<tm1Tmu>/Mdk<tm1Tmu> PMID:10096022
- Cav1 (caveolin 1, caveolae protein): Cav1<tm1Mls>/Cav1<tm1Mls> PMID:21203469
- Nr2e1 (nuclear receptor subfamily 2, group E, member 1): Nr2e1<tm1Gsc>/Nr2e1<tm1Gsc> PMID:9394001
- Neurod1 (neurogenic differentiation 1): Neurod1<tm1Mjts>/Neurod1<tm1Mjts> PMID:10639171
- Pcdha: Pcdha<tm5.1Tyag>/Pcdha<tm5.1Tyag> PMID:19625505; Pcdha<tm3Tyag>/Pcdha<tm3Tyag> PMID:19625505
- Insyn1 (inhibitory synaptic factor 1): Insyn1<em1Ssod>/Insyn1<em1Ssod> PMID:31829939
- Tlr3 (toll-like receptor 3): Tlr3<tm1Flv>/Tlr3<tm1Flv> PMID:20713712
- Lrp8 (low density lipoprotein receptor-related protein 8, apolipoprotein e receptor): Lrp8<tm1Her>/Lrp8<tm1Her> PMID:10380922; Lrp8<tm4Her>/Lrp8<tm4Her> PMID:16481437
- Prkab1 (protein kinase, AMP-activated, beta 1 non-catalytic subunit): Prkab1<Gt(RRR454)Byg>/Prkab1<Gt(RRR454)Byg> PMID:19217427
- Pomgnt1 (protein O-linked mannose beta 1,2-N-acetylglucosaminyltransferase): Pomgnt1<Gt(OST179231)Lex>/Pomgnt1<Gt(OST179231)Lex> PMID:16458488
- Pou1f1 (POU domain, class 1, transcription factor 1): Pou1f1<dw-J>/Pou1f1<dw-J> PMID:9779941
- Apc2 (APC regulator of WNT signaling pathway 2): Apc2<tm1Mno>/Apc2<tm1Mno> PMID:22573669
- Cdk5 (cyclin dependent kinase 5): Cdk5<tm1Kul>/Cdk5<tm1Kul> PMID:11517264
- Cln3 (CLN3 lysosomal/endosomal transmembrane protein, battenin): Cln3<tm1.1Mem>/Cln3<tm1.1Mem> PMID:12374761
- Pura (purine rich element binding protein A): Pura<tm1Herm>/Pura<tm1Herm> PMID:22010047
- Fyn (Fyn proto-oncogene, Src family tyrosine kinase): Fyn<tm1Sor>/Fyn<tm1Sor> PMID:1361685; Fyn<tm1Sor>/Fyn<tm1Sor> PMID:9114065
- Nsun5 (NOL1/NOP2/Sun domain family, member 5): Nsun5<em1Lgch>/Nsun5<em1Lgch> PMID:30485550
- Pomk (protein-O-mannose kinase): Pomk<Gt(OST243203)Lex>/Pomk<Gt(OST243203)Lex> PMID:21746835
- Atat1 (alpha tubulin acetyltransferase 1): Atat1<tm1(KOMP)Vlcg>/Atat1<tm1(KOMP)Vlcg> PMID:23720746
- Fzd9 (frizzled class receptor 9): Fzd9<tm1Sjp>/Fzd9<tm1Sjp> PMID:15930120; Fzd9<tm1Sjp>/Fzd9<+> PMID:15930120
- Mecp2 (methyl CpG binding protein 2): Mecp2<tm1Vnar>/Y PMID:20163734; Mecp2<tm1.1Vnar>/Mecp2<tm1.1Vnar>
- Fmr1 (fragile X messenger ribonucleoprotein 1): Fmr1<tm1Cgr>/Fmr1<tm1Cgr> PMID:20386739
- Bdnf (brain derived neurotrophic factor): Bdnf<tm1Flee>/Bdnf<tm1Flee> PMID:17023662; Bdnf<tm1Flee>/Bdnf<+> PMID:17023662
- Sox11 (SRY (sex determining region Y)-box 11): Sox11<tm1.2Llei>/Sox11<tm1.2Llei> PMID:23483698
- Slc2a8 (solute carrier family 2, (facilitated glucose transporter), member 8): Slc2a8<tm1.1Thor>/Slc2a8<tm1.1Thor> PMID:16705176
- Btg1 (BTG anti-proliferation factor 1): Btg1<tm1Ftir>/Btg1<tm1Ftir> PMID:22969701
- Abi2 (abl interactor 2): Abi2<tm1Pen>/Abi2<tm1Pen> PMID:15572692
- Zfp521 (zinc finger protein 521): Zfp521<tm1Nohk>/Zfp521<tm1Nohk> PMID:24676388
- Arx (aristaless related homeobox): Arx<tm1Kki>/Y PMID:12379852
- Slc6a8 (solute carrier family 6 (neurotransmitter transporter, creatine), member 8): Slc6a8<tm1.2Lbar>/Y PMID:27466184
- Nos3 (nitric oxide synthase 3, endothelial cell): Nos3<tm1Plh>/Nos3<tm1Plh> PMID:15305857
- Psen1 (presenilin 1): Psen1<tm1Shn>/Psen1<tm1Shn> PMID:9160754
- Usp14 (ubiquitin specific peptidase 14): Usp14<ax-J>/Usp14<ax-J> PMID:7416502
- Fshr (follicle stimulating hormone receptor): Fshr<tm1Saco>/Fshr<+> PMID:14502087
- Trp73 (transformation related protein 73): Trp73<tm1Fmc>/Trp73<tm1Fmc> PMID:10716451; Trp73<tm1Mak>/Trp73<tm1Mak> PMID:18805989
- Hdac2 (histone deacetylase 2): Hdac2<tm1.2Rdp>/Hdac2<tm1.2Rdp> PMID:19424149
- Cit (citron): Cit<tm1Fdc>/Cit<tm1Fdc> PMID:11086988
- Pafah1b1 (platelet-activating factor acetylhydrolase, isoform 1b, subunit 1): Pafah1b1<tm1Awb>/Pafah1b1<tm2Awb> PMID:9697693
- Zbtb20 (zinc finger and BTB domain containing 20): Zbtb20<tm1Stoy>/Zbtb20<tm1Stoy> PMID:22689450
- Atp1a3 (ATPase, Na+/K+ transporting, alpha 3 polypeptide): Atp1a3<tm1.1Tmklh>/Atp1a3<+> PMID:27549929
- Cdk5r1 (cyclin dependent kinase 5, regulatory subunit 1): Cdk5r1<tm1Lht>/Cdk5r1<tm1Lht> PMID:9010203
- Nfix (nuclear factor I/X): Nfix<tm1.1Rmg>/Nfix<tm1.1Rmg> PMID:18477394
- Cspg4 (chondroitin sulfate proteoglycan 4): Cspg4<tm1Wbst>/Cspg4<tm1Wbst> PMID:16814771
- Cxcr4 (C-X-C motif chemokine receptor 4): Cxcr4<tm1Yzo>/Cxcr4<tm1Yzo> PMID:11983855
- Wls (wntless WNT ligand secretion mediator): Wls<em1Jgg>/Wls<em1Jgg> PMID:34587386; Wls<em2Jgg>/Wls<em2Jgg> PMID:34587386
- Fabp7 (fatty acid binding protein 7, brain): Fabp7<tm1Owad>/Fabp7<tm1Owad> PMID:18001149
- Atp6v0a1 (ATPase, H+ transporting, lysosomal V0 subunit A1): Atp6v0a1<em2Hisa>/Atp6v0a1<em2Hisa> PMID:33833240
- Clstn3 (calsyntenin 3): Clstn3<tm1.1Amcr>/Clstn3<tm1.1Amcr> PMID:24094106
- Klf7 (Kruppel-like transcription factor 7 (ubiquitous)): Klf7<tm1Rmz>/Klf7<tm1Rmz> PMID:15964824
- Map1b (microtubule-associated protein 1B): Map1b<Gt(IRESBetageo)2Pgr>/Map1b<Gt(IRESBetageo)2Pgr> PMID:11085878
- Dffa (DNA fragmentation factor, alpha subunit): Dffa<tm1Mxu>/Dffa<tm1Mxu> PMID:10837799
- Trio (triple functional domain (PTPRF interacting)): Trio<tm1Mst>/Trio<tm1Mst> PMID:11050238
- Hivep2 (human immunodeficiency virus type I enhancer binding protein 2): Hivep2<tm1Sis>/Hivep2<tm1Sis> PMID:29233179; Hivep2<tm1Sis>/Hivep2<tm1Sis> PMID:23389689
- Rogdi (rogdi homolog): Rogdi<tm1.2Ics>/Rogdi<tm1.2Ics> PMID:38172607
- Cpap (centrosome assembly and centriole elongation protein): Cpap<tm1a(EUCOMM)Wtsi>/Cpap<tm1a(EUCOMM)Wtsi> PMID:23166506
- Dyrk1a (dual-specificity tyrosine phosphorylation regulated kinase 1a): Dyrk1a<tm1Mla>/Dyrk1a<+> PMID:22293606
- Sp4 (trans-acting transcription factor 4): Sp4<tm3(Sp4)Krc>/Sp4<tm3(Sp4)Krc> PMID:15558077
- Neurog2 (neurogenin 2): Neurog2<tm4Fgu>/Neurog2<tm4Fgu> PMID:18448566
- Lrrtm4 (leucine rich repeat transmembrane neuronal 4): Lrrtm4<tm1Amcr>/Lrrtm4<tm1Amcr> PMID:23911104
- Camk2a (calcium/calmodulin-dependent protein kinase II alpha): Camk2a<tm1Sva>/Camk2a<+> PMID:18803808
- Kmt2d (lysine (K)-specific methyltransferase 2D): Kmt2d<Gt(RRT024)Byg>/Kmt2d<+> PMID:25273096
- Tuba1a (tubulin, alpha 1A): Tuba1a<Jna>/Tuba1a<+> PMID:17218254
- Reln (reelin): Reln<rl>/Reln<rl> PMID:11830577; Reln<rl>/Reln<rl> PMID:4644329; Reln<rl-od>/Reln<rl-od> PMID:12399118; 2 more
- Tcf4 (transcription factor 4): Tcf4<tm1a(EUCOMM)Wtsi>/Tcf4<+> PMID:29588831
- Fkrp (fukutin related protein): Fkrp<tm1Itl>/Fkrp<tm1Itl> PMID:20675713; Fkrp<tm1Scbr>/? PMID:26306834
- Dab1 (disabled 1): Dab1<tm2Cpr>/Dab1<tm2Cpr> PMID:10959835; Dab1<tm1Cpr>/Dab1<tm1Cpr> PMID:11830577; Dab1<tm2Cpr>/Dab1<tm2Cpr> PMID:11830577; 1 more

Further genes annotated to more specific terms (18):
Dgcr8, Iqsec2, Emx2, Ube3b, Arid1b, Slc9a6, Kdm4b, Adcy3, Katna1, Pianp, Cul3, Ncald, Nfib, Lef1, Dmrta2, Brinp1, Ca1, Lhx5

Phenotype: abnormal dentate gyrus morphology
any structural anomaly of one of two interlocking gyri of the hippocampus formation that contains granule cells, which project to the pyramidal cells and interneurons of the CA3 region of the ammon gyrus
Identifier: MP:0000812
Synonyms: abnormal area dentata morphology; abnormal dentate gyrus of hippocampal formation morphology; abnormal fascia dentata morphology
Parent terms: is a abnormal hippocampus morphology
Child terms with annotated genes: absent dentate gyrus (5); abnormal hippocampus CA4 region morphology (4); increased dentate gyrus size (1); decreased dentate gyrus size (8); abnormal dentate gyrus subgranular zone morphology (4)
